Organism: Escherichia coli K-12
Source: Gene Ontology annotations
Aspect: biological process
Evidence codes: IDA direct assay

Genes annotated directly (2):
- nudC: involved in, IDA PMID:25533955; IDA PMID:27428510; IDA PMID:27561816
- rppH (RNA pyrophosphohydrolase): involved in, IDA PMID:31101919

GO term: NAD-cap decapping
Cleavage of the 5'-NAD-cap of an RNA. The NAD-cap is present at the 5'-end of some RNAs in both bacetria and eukaryotes. While it promotes RNA stability in bacteria, it promotes RNA decay in eukaryotes.
Identifier: GO:0110155
Parent terms: is a RNA decapping
